copper ion import across plasma membrane (GO:0098705)
Mus musculus, miEAA, GO Annotations indirect mature

microRNAs (36):
- mmu-miR-1187
- mmu-miR-1193-5p
- mmu-miR-1198-5p
- mmu-miR-132-3p
- mmu-miR-15a-5p
- mmu-miR-1839-5p
- mmu-miR-1967
- mmu-miR-207
- mmu-miR-212-3p
- mmu-miR-297a-5p
- mmu-miR-298-5p
- mmu-miR-3094-5p
- mmu-miR-3108-5p
- mmu-miR-324-3p
- mmu-miR-329-3p
- mmu-miR-362-3p
- mmu-miR-379-5p
- mmu-miR-425-5p
- mmu-miR-466a-5p
- mmu-miR-466d-5p
- mmu-miR-466e-5p
- mmu-miR-466f-3p
- mmu-miR-466i-3p
- mmu-miR-466i-5p
- mmu-miR-466k
- mmu-miR-466l-5p
- mmu-miR-466p-5p
- mmu-miR-467f
- mmu-miR-489-3p
- mmu-miR-511-3p
- mmu-miR-541-5p
- mmu-miR-582-5p
- mmu-miR-669f-3p
- mmu-miR-692
- mmu-miR-709
- mmu-miR-804
